Transcription factor: CUX2 (cut like homeobox 2)
Species: Homo sapiens
Database: ChEA3 tissue library, cervix
Content: genes co-expressed with the factor in samples of this tissue

Co-expressed genes (300):
SNCB, KIF1A, GLDC, MRPS36P5, HMX1, TP53TG3C, KISS1R, MAGEA4, SEMA3D, NF1P8, KLHDC8A, TP53TG3GP, MMRN1, DCDC2, TINAG, HCRTR2, RP11-364B14.3, GRID2, RGS4, AC133551.1, GATA4, SOX2, SUMO1P1, RNASEH1P1, TP53TG3F,
NALF2, MKNK2P1, TMEM179, MED15P8, SYT3, AC243734.1, OTOL1, TUBB2B, RP11-510P12.1, RAB39B, RP11-536C10.17, KIF5A, RP11-191H23.1, GABRD, PALM3, SP3P, CA8, CDRT15P10, DEFB134, CYP1D1P, C2orf69P1, CACNG7, PPP1R1A, KAAG1, RP11-432M8.17,
CAMKV, ZNF705G, NF1P10, SLC8A2, AC092013.1, BEND4, TUBB4A, PRRT4, MYOZ2, RP11-436H11.1, CCDC63, RP5-1033K19.2, PIANP, GS1-600G8.4, TBC1D3P1, SOX8, TMEM183AP1, CLUHP4, USP44, LIN28B, SEMA3E, RNF128, RP11-129H15.1, NMS, NLRP4,
HSPA1B, TMEM88, RP5-961K14.1, PARP1P2, PAX2, ZSCAN1, NR5A2, HBQ1, HMGB3P18, OLIG2, KCNH2, SCG2, RP11-47A17.2, PPM1E, CTNNA3, KIF5C, RP11-404K5.1, ADGRG6, CARD18, TGIF2LX, SPRY1, OR8A1, SPMIP2, IGLON5, ZNF280A,
DSCR4, SYN1, GNAT3, PCSK1N, GJA3, PRR36, CBLN1, ENTREP2, PAX3, TOX, HOXD1, SRXN1, DASS-161H22.6, ADAM2, EFNB3, ATXN3L, TRIM48, TRIML1, LY6H, MLLT10P2, SLC32A1, MEIOB, XXBAC-BPG32J3.22, RP11-15H7.2, PNMA8A,
RP11-261B23.1, MAGEA10, CACNA2D2, ERHP2, HTR6, RP1-186E20.1, RP11-257I8.1, AC136612.1, NF1P7, TP53TG3B, CCDC140, RP11-536C10.20, DNAJB1, OLFM3, CDH18, KCNQ2, ISYNA1, RP11-746M1.2, SOSTDC1, IGHV2OR16-5, SCAMP5, NPPC, C2orf72, SOCS5P5, REG3G,
MAB21L2, MAGEA5P, DPP3P2, CCT7P2, TATDN2P3, CTD-2319I12.9, ZNF705D, CES5AP1, MAGEC1, CLUHP5, DUX4L19, PDE4DIPP1, LINGO1, ADAM18, ZNF705CP, ZNF849P, HSP90AA1, REEP2, ERBB4, NKAIN1P1, MAGEA2, DRD5P2, ELOCP18, RNASEH1P2, TRIM49D2,
AC104073.1, PANX3, FGFR3P5, NMBR, RPE65, VAX1, CH507-236L23.2, CH507-338C24.2, BARX2, NKX2-5, FOXG1, CRMP1, MRPL9P1, COL26A1, CNN2, CYP26A1, UBC, LRRC53, CT476828.21, CT476828.5, BTG4, ACTL6B, LRRC3B, PM20D1, FBLL1,
PHF21B, NEBL, RARRES2P6, RP11-165D20.1, NKAIN1, OTX2, APBB2, GNAQP1, CH17-13I23.1, GTSF1, SLC25A5P7, RP11-763B22.7, SCGB3A2, RP11-178C3.8, RP11-554D14.2, CFAP77, GPC3, RPL5P20, KIRREL2, ACTG1P22, ARL4A, GPC4, PHLPP1, POM121L2, MGARP,
DPYSL5, UCHL1, FOXO1B, RP11-81H14.4, TDRP, CEND1, DRD5, RSPH14, LDHBP3, PDZD4, ADGRB1, TCF15, NR2E1, RAPGEF2, RFPL4B, RXFP2, UQCRFS1P3, TTBK1, DIRAS1, AC009477.7, RP11-554D14.4, GAGE10, MED12L, GAP43, ATP1A3,
MGAT3, CADM2, RP11-609L23.2, HSPA8, CHRNA4, CCDC92B, CLIC4P3, MLIP, CITED1, VAX2, RP11-673C5.1, CNGA4, DDX11L16, HMOX1, EMID1, RAB6B, OR2H2, KCNC3, RPL23AP80, ERICH5, RP11-536P16.5, HSPA1A, GP1BB, PALD1, MAP3K14,
DNAJA1P5, DLGAP3, OR8A2P, OR8Q1P, TUBB3, SLC7A3, DUX4L9, NCOR1P3, HES6, AC004159.1, FAM90A7, ZFP69B, CIB2, NLRP2, HHIP, RP11-432M8.12, VTA1, AC060834.2, AF146191.6, KB-1582A10.2, KRTAP5-6, PRAMEF12, UGT3A2, LA16C-60G3.6, FKBP1B
